Organism: Saccharomyces cerevisiae S288C
Source: Alliance of Genome Resources disease annotations
Evidence codes: IEA electronic annotation; ISS sequence or structural similarity

Associated genes (2):
- NOP13 (Nop13p): implicated via orthology, IEA based on HNRNPA1 (Hsa)
- HRP1 (Hrp1p): implicated, ISS based on HNRNPA1 (Hsa) PMID:37509182

Disease: inclusion body myopathy with early-onset Paget disease of bone with or without frontotemporal dementia 3
An inclusion body myopathy with Paget disease of bone and frontotemporal dementia that has material basis in heterozygous mutation in the HNRNPA1 gene on chromosome 12q13.13.
Identifier: DOID:0111386
Synonyms: IBMPFD3; inclusion body myopathy with early-onset Paget disease with or without frontotemporal dementia 3; MSP3; multisystem proteinopathy 3
Parent terms: is a autosomal dominant disease; is a inclusion body myopathy with Paget disease of bone and frontotemporal dementia
